microRNA set: IMP dehydrogenase activity (GO:0003938)
Species: Homo sapiens
Database: miEAA, GO Annotations indirect mature

microRNAs (20):
hsa-let-7b-5p hsa-miR-1-3p hsa-miR-1301-3p hsa-miR-16-5p hsa-miR-17-3p hsa-miR-19a-3p hsa-miR-19b-3p hsa-miR-218-5p hsa-miR-23a-3p hsa-miR-23b-3p hsa-miR-28-5p hsa-miR-29a-3p hsa-miR-29b-3p hsa-miR-30b-5p hsa-miR-324-3p hsa-miR-33b-5p hsa-miR-34a-5p hsa-miR-378a-5p hsa-miR-615-3p hsa-miR-98-5p
